# PMC8438179-DataSheet2.xlsx-Camp Down NeuroCoV Vs IIH DCMet-Unnamed 1

Organism: Homo sapiens
Source: Enrichr library Rummagene signatures
Set type: gene sets mined from supplementary tables of open-access papers
Resource: https://rummagene.com/

Labelled down (18):
AHNAK ALCAM APLP2 CAPN2 CLTC GALNT7 HNRNPA2B1 HSPD1 MBNL1 MGST3 MNAT1 MYOF NRIP1 PCBD1 S100A10 SMARCC1 SORL1 TGFBR2

Study: PMC8438179
